# hyperekplexia 1

Organism: Homo sapiens
Source: GenCC gene-disease validity submissions

Genes (1):
- GLRA1 (glycine receptor alpha 1): strong (autosomal recessive, Labcorp Genetics (formerly Invitae)) PMID:11702206 PMID:15771552; strong (autosomal dominant, Labcorp Genetics (formerly Invitae)) PMID:7925268 PMID:9920650; definitive (autosomal dominant, G2P) PMID:8733061 PMID:9920650; definitive (autosomal recessive, G2P) PMID:8651283 PMID:10514101; 2 more

Identifier: MONDO:0007868
